# hsa-miR-4659b-3p

Organism: Homo sapiens
Source: Harmonizome dataset TargetScan Predicted Nonconserved microRNA Targets
Set type: microRNA
Association: target gene-microRNA associations predicted using nonconserved miRNA seed sequences
Measurement: association by computational motif search

Genes (748):
GOLIM4, PSG9, GNPDA1, RGS7, SPDYA, ASCC3, ADGRA2, ZMPSTE24, MRPL30, DDB1, DSCC1, CPD, NFKBIA, TNFRSF6B, KRTAP3-2, PSG6, RBIS, CCDC144A, GKAP1, OPRPN, IKZF3, MOB1B, SRSF9, ICE2, COX17,
PTCD3, LHX8, SSBP2, C12orf76, RBM11, RSF1, CALB1, ANKRD30A, TMEM106B, TMEM236, ITM2B, JPT1, MATR3, RAG2, KLHL42, ZNF226, QRFPR, RSPO3, CCDC148, SP100, UTP14C, CREM, NHERF4, SCFD1, ALKBH8,
LAMTOR3, EYS, PRAG1, C11orf87, BOC, VWA8, DLGAP1, TBX22, COL9A1, PLPPR1, ZNF718, RBM18, PDZK1, ZNF451, SPP1, ARL17A, DCLK3, ZNF518A, NOL8, MAPK9, KDELR1, MFAP5, TMF1, BAZ1B, LEFTY2,
CERK, IGFBP7, UBIAD1, PSG2, PLCB1, WNT2B, COL25A1, MATCAP2, CDC14A, NLRP8, ARPC5, TRAF6, TPMT, PPP2R1B, NEFH, ANGEL2, KCND2, GTF2H2, MED6, EBF1, MAF, POMZP3, NFKBIZ, NTM, TANK,
LARP1B, SSH2, GTF2H1, ZNF160, ADGRD1, GRSF1, TPM3, F11, TMEM87A, ACSM2B, IFT38, TRIM24, MME, TBC1D26, TCF3, TIMM8B, HFM1, CYBRD1, LCT, NPL, TRAPPC10, ALCAM, SLC40A1, DTWD2, ABHD17A,
GADL1, PRPF18, MAGEF1, NT5C2, CSNK2B, DR1, SERPINE2, TNFSF13B, NBPF11, DOP1B, ZNF582, RPN2, BPGM, KIFAP3, SLC5A7, CD58, LOC401052, GLIPR1, LSAMP, TPST2, RABEP1, BMPR1A, NME9, DCHS2, BCCIP,
C2CD4B, TSPAN19, OGFOD1, ST7L, ZNF658, DGKI, CCDC87, FBXL5, ZMYND8, PSG5, RAB27B, CDKAL1, ERG, CTSS, FAM199X, ANAPC16, TEX56P, HOXD13, ZNF197, SLC18A1, HSFY2, HSFY1, PSG11, GBP6, CMIP,
SLC49A4, SLC25A21, PELI2, TMEM51, BHMT, DIAPH2, SESN1, EIF4EBP2, NBPF15, MAGEC1, QTRT2, LRRC2, PIWIL4, COX11, FAM111B, FNDC3B, PSMC6, AQP5, LNX2, ZNF660, HAS2, FAM222A, SLC35G3, IQCH, CACNA1D,
MAP7D2, ANKRD34B, CROT, LYRM2, ATMIN, AKR1D1, BCKDHB, FLVCR2, MAP2K6, INTS10, TMEM17, ANKRD46, MBNL1, SIAE, KLHL20, FYB1, SERPINE1, ING3, CXCL13, TMCO1, TRIQK, WASF1, RNF144B, CCDC85A, GTF2H2C,
TRIM37, CBL, ANXA5, ALS2, SERTAD2, LOC100506422, MLANA, CA10, ATP6AP2, LRFN5, CCDC39, C15orf40, PPM1N, DDX19A, SFMBT1, DDX3Y, MED4, CD200R1L, ASGR2, ZNF518B, SLC26A2, FGF2, PIKFYVE, MPDZ, FAM81B,
TMPRSS11E, METAP1D, TESPA1, EFCAB5, ZC3H14, SRRM4, FLJ44635, PLA2G5, MAP4, SPAST, CAVIN2, KRT6B, ZNHIT6, CYP11B1, HOXC8, ZNF502, GLO1, STON1-GTF2A1L, SMARCA5, HMCN1, RTN4, FCGR2B, ZBTB39, MMD, GDF9,
RBMS3, SFPQ, ANKRD50, MTMR6, DPF1, RBM27, ATP5MG, SLC17A8, PRSS16, C9, ERBIN, ITPR2, POC1B, CLEC7A, PKHD1, USP38, DNAH12, BCAS2, CEP152, NRBF2, ATF6, TAP2, RNGTT, CACNA1A, ZNF212,
KRT222, PCDH15, KCNE2, ADGRG2, VPS33A, PLCH1, USP13, ROBO2, CCBE1, VPS53, MBOAT1, ZGRF1, RNASE6, WASHC2A, AMOTL1, FBXO9, NR2C1, MTFR1, STRAP, WASL, EML5, CALHM1, TRAT1, VCF2, TENM2,
ZC3H10, RTN3, ENPEP, SERPINF1, MTAP, GLYAT, PTGS1, TSHZ2, PRKACB, NEDD1, ZNF879, CNTLN, HIF1A, GJA1, GAD1, TTLL7, ADAMTS16, ATP7A, USPL1, BMP2K, VPS35, POGLUT2, SLITRK6, COP1, AGO2,
RALA, FAM241A, DDX3X, MEIOC, HS2ST1, CD28, FMO2, ZNF211, NFIC, UNC80, COBLL1, ILDR1, FOXD4L1, ALDH1B1, UNK, DENND6A, DBX2, ACTR6, MCU, TNFAIP8, FOXF1, LIN7A, NUDT11, ACSM2A, CEBPB,
ZNF704, NF1, IRX2-DT, TP53BP2, SLC9B1, SLC29A3, ARFGEF3, RHEX, SATB2, EPDR1, LRRC10B, PTPRC, ALOXE3, EDN3, METTL25, PPP2R2C, MAN2A2, PLEKHH1, GSTM3, DKK4, TMEM67, MTDH, BLOC1S5, ZNF682, GIN1,
RREB1, ME1, SLC25A32, STEAP4, MAGEB1, ANKRD28, TMEM132C, DHRS2, NUFIP1, IL15RA, ISCA1, E2F3, DNAJC21, JAM3, STOML3, SOX2, PEAK1, TOX3, TSHZ1, FBXO40, IP6K2, RRP7A, TMEM237, FBXO10, CREBZF,
ATG5, DOCK8, DAO, MUCL3, BTG4, RER1, MED19, SYT6, NPY2R, LCORL, RNASE11, PLA2G12A, GORAB, C14orf119, NHSL1, SLC25A33, COL4A4, SLC35F6, PLEKHG7, ENPP1, ABCB11, HNF1B, TTC7B, CCRL2, IGSF1,
PLAUR, MARCHF8, CYLC2, DMAC1, FLG, ST6GAL2, CPEB3, PHLDB1, GRPR, TMEM178A, EXO1, TMEM213, MAP4K5, PERP, EDNRA, WDR77, TNFRSF9, SENP8, TAFA1, LIMK2, GP1BA, RUFY3, CARD6, CYP26A1, KRTAP24-1,
LGALSL, KIF14, FUT1, DYNC1LI1, DNAJC27, PARP4, MBOAT2, SLC26A10P, TCEA3, GNAL, APOL3, ITPRID2, ANKUB1, SVIP, FBXL3, PTPN20, SMARCE1, ATG4C, MINAR1, ZSWIM6, PRRG4, LRRC19, RNF217, TAGAP, NABP1,
MAPK10, CCDC40, THAP10, FAM168B, CCDC117, KRT4, CDK2AP1, RAB39A, CLASP2, FNBP1L, CPED1, PDE1A, SLC2A10, CCDC15, PFN4, GPC5, RNFT2, SLC19A4P, SLC4A4, PIGY, ZNF367, MRGPRX2, TIGAR, ZNF254, KDSR,
DAZAP1, MARF1, SCNN1G, SCP2, HPSE2, GTPBP4, TM4SF1, IARS2, GTPBP8, DTNA, UCP3, CRISP2, PKP1, IGDCC4, C9orf57, IGDCC3, GPR37, ABLIM1, TMEM14EP, PDYN, ZNF626, TMSB4Y, FAM153CP, PTBP3, AKAP7,
ZFHX2, SNX16, MAB21L4, CCDC186, PDGFB, C1QTNF7, VASH2, GHR, STRN, CC2D2A, MEX3B, DIPK2B, TNFAIP3, CTSV, UTP25, CYP2U1, NCAPG, MOSPD2, OAS2, GK, MRGPRF, SPMIP8, CPLANE1, TMPRSS11D, ZDHHC23,
SLC60A1, MDGA2, EGFLAM, CCNJ, PHYKPL, TMEM33, MLIP, COL1A2, AGFG1, EPCAM, VPS26B, GPR4, ESRP1, MPPED2, KDM4C, KRTAP10-11, EFCAB14, ZNF583, C19orf84, TMCO4, TAB3, ZNF474, RIMKLB, ASB4, ZNF70,
ZFYVE16, BTBD7, CASZ1, RIPK1, EHF, WDR73, CD109, SAA2, CP, POLE, TXNL4B, ABHD5, TOR1AIP2, IFT81, PRELID3A, VDAC1, PAPPA, AMIGO2, KCNMB2, SUPT20H, DGAT2L6, ABITRAM, IFT22, TGFB2, FANCD2,
ZNF764, SLC4A10, OSBPL1A, ABCB5, CACYBP, SMPDL3B, EDIL3, EPHX2, ZNF277, ARPP21, MFAP3, QKI, ESM1, MS4A6A, PFKFB2, ME2, ADCY2, PRSS35, ACSL3, VCL, OTULINL, C11ORF48, NIP7, PEX5L, QPRT,
TRA2B, ZNF397, MAN1A1, SYT13, CELF4, ENOPH1, MTUS1, HJV, PCDH17, SPTLC1, TOM1L1, GABRG1, ANKS1B, UPRT, KIN, NKTR, C21orf91, CDH17, TNFSF10, HECW2, ZNF770, HBS1L, ZKSCAN7, CCDC93, DEPDC5,
AJAP1, PRKN, TSPEAR, ST8SIA4, NLGN1, UBA2, RIN2, ANKRD65, RGL1, PABPC5, ARPP19, AARSD1, PTPRK, ADGRF5, TMEM41B, SLC20A1, TIAM1, PHAF1, STXBP5L, RPS6KA6, ASCL1, ZNF530, ADAMDEC1, CNKSR1, AUTS2,
PDS5B, CTNND2, GCNT1, PTPN11, XRRA1, SERINC3, MTR, LMO2, ZNF445, ARHGEF39, SLIT3, NRP1, IL36G, EGF, ZDBF2, BSPRY, ADCYAP1, ARFGEF1, TAF2, ALDH1L1, SDAD1, CHST11, IRF8, AMPD3, SLC25A51,
PLEKHA5, PLEKHA1, WDR76, MYL1, GNPNAT1, TENT5A, VPS37A, SLC25A27, MRPS33, LAMA4, PARPBP, MROH9, IL3RA, ICA1L, GTF2H2C_2, ARL14EP, LINC02914, ABHD15, LRP6, EDA, TMEM212, ABCB10, USP10

Link: http://www.targetscan.org/cgi-bin/targetscan/vert_70/targetscan.cgi?mirg=hsa-miR-4659b-3p
